# ERBB4-ERBB4 signaling pathway (GO:0038138)

Organism: Homo sapiens
Source: miEAA, GO Annotations indirect mature

microRNAs (106):
hsa-miR-4524a-5p, hsa-miR-571, hsa-miR-3161, hsa-miR-24-3p, hsa-miR-769-5p, hsa-miR-29b-3p, hsa-miR-3977, hsa-miR-585-5p, hsa-miR-454-3p, hsa-miR-548g-5p, hsa-miR-193a-3p, hsa-miR-4642, hsa-miR-4528, hsa-miR-150-5p, hsa-miR-526b-3p, hsa-miR-4295, hsa-miR-759, hsa-miR-6867-3p, hsa-miR-6501-3p, hsa-miR-29c-3p, hsa-miR-4275, hsa-miR-29a-3p, hsa-miR-4717-3p, hsa-miR-186-3p, hsa-miR-181a-5p,
hsa-miR-548t-5p, hsa-miR-4433b-3p, hsa-miR-3923, hsa-miR-298, hsa-miR-4797-5p, hsa-miR-301a-3p, hsa-miR-130b-3p, hsa-miR-6715b-3p, hsa-miR-6822-5p, hsa-miR-8065, hsa-miR-548f-5p, hsa-miR-548x-5p, hsa-miR-8059, hsa-miR-3666, hsa-miR-5589-3p, hsa-miR-374b-3p, hsa-miR-4437, hsa-miR-130a-3p, hsa-miR-221-3p, hsa-miR-532-3p, hsa-miR-301b-3p, hsa-miR-2116-3p, hsa-miR-20a-5p, hsa-miR-6504-3p, hsa-miR-548aj-5p,
hsa-miR-624-5p, hsa-miR-4735-5p, hsa-miR-215-5p, hsa-miR-599, hsa-miR-519b-3p, hsa-miR-302d-3p, hsa-miR-519c-3p, hsa-miR-5002-3p, hsa-miR-335-5p, hsa-miR-4786-5p, hsa-miR-548aw, hsa-miR-192-5p, hsa-miR-302c-5p, hsa-miR-4674, hsa-miR-200c-3p, hsa-miR-200b-3p, hsa-miR-6844, hsa-miR-302b-3p, hsa-miR-17-5p, hsa-miR-124-3p, hsa-miR-372-3p, hsa-miR-1468-3p, hsa-miR-4713-5p, hsa-miR-93-5p, hsa-miR-656-3p,
hsa-miR-3143, hsa-miR-5682, hsa-miR-135a-3p, hsa-miR-146b-5p, hsa-miR-519d-3p, hsa-miR-6885-3p, hsa-miR-4471, hsa-miR-19b-3p, hsa-miR-106a-5p, hsa-miR-20b-5p, hsa-miR-1-3p, hsa-miR-106b-5p, hsa-miR-302f, hsa-miR-4524b-5p, hsa-miR-519a-3p, hsa-miR-1236-5p, hsa-miR-146a-5p, hsa-miR-5584-5p, hsa-miR-103a-2-5p, hsa-miR-576-5p, hsa-miR-9500, hsa-miR-125a-3p, hsa-miR-219a-1-3p, hsa-miR-3663-3p, hsa-miR-19a-3p,
hsa-miR-145-5p, hsa-miR-6750-5p, hsa-miR-548az-5p, hsa-miR-4715-5p, hsa-miR-323a-3p, hsa-miR-629-3p
